Organism: Homo sapiens
Source: miEAA, miRWalk Diseases mature

microRNAs (2):
hsa-miR-124-3p, hsa-miR-137-3p

microRNA set: Astrocytoma
